Abnormal Righting Response MP:0002862
Mus musculus, Enrichr library MGI Mammalian Phenotype Level 4 2024

Set type: genes associated with a phenotype
Resource: http://www.informatics.jax.org/

Genes (16):
Aadat Clcn1 Efnb3 Eml1 Foxp2 Gabrb3 Glra1 Lmx1a Nlgn3 Nox3 Npy1r Npy2r Ntn1 Shank3 Tlr3 Trpv1
